# HOXC9 (homeobox C9)

Organism: Homo sapiens
Source: ChEA3 tissue library, liver
Content: genes co-expressed with the factor in samples of this tissue

Co-expressed genes (300):
HOXC6, HOXC13, HOXC10, HOXC5, HOXC11, FOXL2, HCN2, SLC7A5, IGFL1P1, DMRTA2, GPR156, TCOF1, GBX2, NUP188, SIX2, TKT, FOXM1, BASP1, DLX4, CAD, FBXL16, CCT5, SHISAL1, TRIP13, NCOR2,
MYO10, SH3GL2, JPH3, TEX36, YBX1, ANKRD13B, PKN3, RP11-546B8.6, CIZ1, CDC6, LRFN4, GRIN2D, LMO1, CDKN2A, FOXE1, PODXL2, PRPF8, CALHM3, CBX2, LRP8, RIMS4, CDK5R2, KCNJ12, PLCD3, AVPR2,
BEGAIN, KIAA1549, RABL6, UHRF1, CHAF1A, L1CAM, MGAT5B, MYPN, TLX3, ARHGAP39, RPL8, SNRNP200, RAD21, LY6K, NONO, NSUN2, RP11-810P12.1, EIF1P4, CCDC166, HUWE1, TMEM250, PPM1G, ZMYND19, PSMC3IP, HNRNPAB,
SMIM45, RRP1B, DDX23, KRT81, AE000658.25, SPINK6, NOP2, ADCY3, CHRNA9, CDC25B, TRABD2A, HR, PRRC2B, PRSS21, NCAPD2, CHRM4, FTSJ1, MCM2, SET, STXBP1, FOXL2NB, LLNLR-271C9.1, PITX1, DHX37, MNX1,
TSSK5P, EXOSC2, FAM81A, LHX5, CITED1, PGAM5, IRAK1, NELFB, SMC1A, RP11-666O2.4, POLR2A, KIF18B, PFAS, MYO1E, PWP2, RP11-428O23.1, LDHB, NPY4R2, MCIDAS, GEMIN4, MPP2, CHD3, KRT9, RP11-350O14.18, SLC6A7,
DPY19L2P5, GCN1, NUP210, LAS1L, EIF5A, CYCSP6, STIP1, PLEC, EFTUD2, TONSL, PHF19, C5orf34, MYBL2, MCM3, NPY4R, GABRQ, BSG, MAML1, AC024162.2, RHOV, EEF1A2, GLP2R, INCENP, TSR1, ASF1B,
TEAD4, CDK16, NDOR1, SLC12A3, MYBBP1A, CCN5, ALPP, PITPNM1, DYNC2I2, ELF4, PTBP1, ISL2, QSOX2, FOXN1, GPRIN1, DBF4B, FIBCD1, WBP11, DCAF13P2, SF3A1, TRAF2, IMPDH1, FBXO41, DLX3, HOXC8,
BRPF1, AKR1B1, COL6A4P1, ENTR1, HCFC1, NME2, TWNK, SENP3, HNRNPM, RIBC2, RP1-290F12.3, DHX30, RAB35, CHAF1B, HPCAL1, DDX54, RP1-85D24.1, PKM, PDGFRB, PPP1R26, SPDL1, LARP1, USP5, NMNAT2, CELSR3,
DLX1, CLPTM1L, CDC45, DNMT1, TRIM16L, PIK3C2B, HMX3, LMNB2, PDXK, AMTN, AP000705.6, CTD-2571E19.3, NACC1, KIF26A, RAD51L3-RFFL, CCT7, PLP2, CCDC77, SBK3, C8orf33, PRRC2A, KIAA0319, RP11-31H15.2, AK4P3, RFWD3,
DYNC1H1, TIMELESS, EIF3B, DROSHA, GTF2IRD1, ALPG, CEP72, HPDL, WDR4, FLYWCH2, AVPI1, SLC38A1, POLD1, PAX4, CEP55, RPL35, RP5-860F19.8, PRICKLE3, FNDC10, FANCA, ABL1, HASPIN, GATA2, CLSPN, NPM1P9,
RPL7P3, FLNA, RECQL4, NPM1, HDAC1, SIM2, DNAAF5, ULK1, APEX2, TULP3, PRKDC, ICE1, GTSE1, BCAR3, PRDM12, NOC2L, CDR2L, TINCR, MFSD12, AC073415.2, RP11-718M20.5, NCAPG2, RACGAP1, RRP1, CRTC3,
RSPH4A, SSRP1, EN2, SPMAP2, A4GALT, MMP17, FEN1, ZIC2, GDF1, TRIM28, IGF1R, TOR4A, CTD-2161E19.1, CRYBA2, HMG20B, KHSRP, RP11-834C11.12, PFKM, RP11-573D15.1, ANKRD63, WRAP53, BARHL1, PRPF19, RP11-424C20.2, ATAD3A
